Phenotype: negative phototaxis
Species: Danio rerio
Database: ZFIN single-gene phenotypes, by affected structure or process
Description: The directed movement of a cell or organism away from a source of light.
Identifier: GO:0046957
Synonyms: negative phototactic behavior; negative phototactic behaviour; negative taxis in response to light
Parent terms: is a phototaxis; is a negative energy taxis
Aspect: biological process

Genes whose perturbation gives this phenotype (1):
- stim2b (stromal interaction molecule 2b): (increased occurrence) stim2b<waw301/waw301> (AB) ZDB-PUB-200528-3
